GO term: phosphatidylserine acyl-chain remodeling
Species: Homo sapiens
Database: Gene Ontology annotations
Description: Remodeling the acyl chains of phosphatidylserine, through sequential deacylation and re-acylation reactions, to generate phosphatidylserine containing different types of fatty acid acyl chains.
Identifier: GO:0036150
Synonyms: phosphatidyl-L-serine acyl-chain remodeling; phosphatidylserine acyl-chain remodelling
Parent terms: is a phosphatidylserine metabolic process
Aspect: biological process
Evidence codes: IDA direct assay; IEA electronic annotation; IMP mutant phenotype; TAS traceable author statement

Genes annotated directly (9):
- MBOAT2 (membrane bound glycerophospholipid O-acyltransferase 2): involved in, IDA PMID:18772128
- OSBPL10 (oxysterol binding protein like 10): involved in, TAS
- PLA2G2F (phospholipase A2 group IIF): involved in, IDA PMID:11112443
- MBOAT1 (membrane bound glycerophospholipid O-acyltransferase 1): involved in, IDA PMID:18772128; TAS
- LPCAT3 (lysophosphatidylcholine acyltransferase 3): involved in, IDA PMID:18195019; IDA PMID:18772128; IMP PMID:18782225; TAS; 1 more
- OSBPL8 (oxysterol binding protein like 8): involved in, TAS; IEA
- PLA1A (phospholipase A1 member A): involved in, TAS
- OSBPL5 (oxysterol binding protein like 5): involved in, TAS; IEA
- LPCAT4 (lysophosphatidylcholine acyltransferase 4): involved in, IDA PMID:18458083; TAS
